deaminated glutathione amidase activity
Rattus norvegicus, Gene Ontology annotations

Catalysis of the reaction: N-(4-oxoglutarate)-L-cysteinylglycine + H2O = 2-oxoglutarate + L-cysteinylglycine.

Identifier: GO:0110050
Parent terms: is a hydrolase activity, acting on carbon-nitrogen (but not peptide) bonds, in linear amides
Aspect: molecular function
Evidence codes: IEA electronic annotation; ISO sequence orthology; ISS sequence or structural similarity

Genes annotated directly (1):
- Nit1 (nitrilase 1): enables, IEA; ISS; ISO
